Organism: Homo sapiens
Source: miEAA, NPInter precursor

microRNAs (2):
hsa-mir-216b, hsa-mir-137

microRNA set: ANXA7
